ZNF3 (zinc finger protein 3)
Homo sapiens, ChEA3, GTEx co-expression library

Content: the 300 genes whose expression follows the factor's most closely across GTEx samples

Co-expressed genes (300):
AKAP8, ANKHD1, HECTD3, KHNYN, PHB2, ZSCAN25, SEPSECS, NSMCE4A, SERP2, SCYL3, ARMCX5, PIN1, PRP4K, HABP4, GTF2IRD2B, ATP6V1F, STK32C, FSAF1, MYSM1, NT5C, ZNF33A, GTF3C2, ANKRD49, COG3, ZNF317,
ZXDC, ABHD8, TTC31, HDGFL3, AP3M2, CSMD1, ZZEF1, ZNF7, RBMX, TRIM37, AKAP9, QARS, DHX38, CEP15, NRSN2, CALM3, KIFAP3, NFX1, GTF2IRD2, CASP6, CCDC174, VMAC, DDX23, CNNM1, RNFT2,
PJA1, RIPK1, WASF1, PNMA1, CHCHD6, NOVA2, ERCC5, TCEAL5, DDX46, CCDC92, PHF24, ZNF282, SLC35D2, SREK1, SLC35A3, SRSF4, MCM9, DPF1, ASPNAT, PPP2R2B, RIMS4, DLG4, LSM8, ZNF700, CALM2,
PNMA8A, ARAF, RNR2, C1orf216, ERICH3, ASTN1, ARL6, GLRB, TENT2, CTNNA2, NUP43, KIF3C, OXA1L, DLGAP2, RAB6B, EPB41L1, WDR55, NCAM2, GON4L, HAR1B, CASKIN1, GIT1, ZNF12, XRN1, SYNJ1,
SUPT6H, BRINP1, INO80D, NYAP1, MAPK10, SYN3, NRG3, FAIM2, FNBP4, SEPTIN5, DCTN1, NOL4, MAP3K10, ZNF564, EVI5L, FBXL12, SNPH, SNTG1, ATP1A3, ELFN2, ZKSCAN3, ADGRB2, FOXG1, ACSL6, NSUN2,
MAP1A, KCNQ3, PIANP, ZNF384, MAP7D2, SEPTIN3, RPL10A, PPP1R9B, CSMD2, PNMA2, GNB1, SMAD4, ZKSCAN8, ZNF791, PLPPR5, TAGLN3, BRSK1, SMIM10L2B, FAM120A2P, PPP6R3, MAP2, BTRC, NR4A2, DLGAP3, DISP3,
JPH3, MED23, CELF5, PDE6D, NCBP3, ARNT2, CIT, PACSIN1, LIN28B-AS1, ARL3, DNAJC18, ARHGEF9, PEX1, ABI2, METTL17, SHLD2, ANKRD19P, KLHL35, LRIG2, NUDT11, POLM, TUT1, CTPS2, TMEM130, FSD1,
NRSN1, TAF1, LSAMP, FAM135B, RAB3A, RGS7, CAMTA1, ADGRB1, DYNLT2B, FBLL1, C2orf80, GRIA3, BTBD9, SEMA6B, AP2M1, LZTS1, KCTD17, TSPAN7, GNG3, IDS, ATCAY, TRMT13, CELF4, BRINP2, STMN3,
BSCL2, SMIM10L2A, REEP2, ZCCHC8, CHRNB2, PPFIA2, SULT4A1, ADAM23, RBIS, GRM7, DCLK2, ZNF343, LUC7L2, MED14, CDK5, GAD1, PNMA3, MAP6, MEGF8, SNX32, METTL25B, GRIA2, BTF3, ELAVL2, DZIP1,
ITFG2, MYT1L, RPS15A, GNAO1, ZNF837, RPL14, RUNDC3A, CNRIP1, VPS52, DKK3, GDAP1L1, PNMA8B, TERF2IP, LRRTM2, RPS16, RALYL, PHYHIPL, BTBD8, FAM216A, ENOSF1, EIF3D, STOML1, YWHAH, DPYSL2, SYN2,
B3GALNT1, SH2D5, SRSF12, MLLT11, INTS14, GABRB3, ISLR2, CADM2, NR2F1-AS1, TMEM59L, EIF4B, KLHDC3, SMIM45, KCNJ4, KIAA0319, NRCAM, DBR1, KCNQ2, APBA1, GAP43, PPP4R4, TAF6L, PDZD4, FRMPD4, CACNG7,
RTL8C, KCNIP1, GRIN1, ERBB4, GRIN2B, PRKAR1B, KIF1A, CACNG3, TSPYL4, FAM133A, CHN1, RACK1, ERI3, APEX1, LMTK3, B4GAT1, USP19, PREPL, ASRGL1, LGI1, PIGL, ARL6IP1, CTNND2, KIF3A, JAKMIP1
